Organism: Rattus norvegicus
Source: Alliance of Genome Resources disease annotations
Evidence codes: IEA electronic annotation

Associated genes (1):
- Pmf1 (polyamine-modulated factor 1): implicated via orthology, IEA based on PMF1 (Hsa)

Further genes annotated to more specific terms (6):
- Actl7a (actin-like 7a)
- Ca2 (carbonic anhydrase 2)
- Fgfr3 (fibroblast growth factor receptor 3)
- Kdm6a (lysine demethylase 6A)
- Pten (phosphatase and tensin homolog)
- Sf3b1 (splicing factor 3b, subunit 1)

Disease: bladder carcinoma
A urinary bladder cancer that has material basis in abnormally proliferating cells derives from epithelial cells.
Identifier: DOID:4007
Synonyms: carcinoma of bladder; carcinoma of urinary bladder; urinary bladder carcinoma
Parent terms: is a urinary bladder cancer; is a carcinoma
Child terms with annotated genes: bladder squamous cell carcinoma (1); bladder urothelial carcinoma (5)
